# BL5829 (PHF6)

Organism: Homo sapiens
Source: Harmonizome dataset NURSA Protein Complexes
Set type: protein complex
Association: protein-protein complex associations by identification of protein in complex recovered using IP-MS
Measurement: protein complex by immuno-precipitation followed by mass spectrometry

Genes (375):
ARF4, RFC4, RPS27A, HSPA1B, HSPA1L, DDX23, TAF10, ANXA2, RPL29, DIDO1, NIFK, HNRNPC, RPL15, RPL19, MAPRE1, ANKLE1, GATAD2B, RRM2B, FBL, HSPA9, SSRP1, NUP107, RUVBL1, HNRNPA0, LMNA,
H2AC8, GTF3C2, VIM, FLNB, RRM2, SPATS2, EXOSC8, SMARCA4, ZBTB24, FLNA, ECHS1, ILF2, TUBB6, DDX46, HNRNPH2, PARP1, H2AC18, TAGLN2, PSMB3, PRPF8, RPL13, ARHGEF2, KIF23, TPI1, PHF6,
RPL9, NONO, AGAP1, AHCTF1, PBRM1, DHX15, PRPF19, NFRKB, H1-1, ENO1, RPS7, ELOA, DHX9, SMC3, TUBA1B, NUP98, TKT, U2AF1, LDHA, CLTC, BRD7, RFC2, SUPT16H, RFC3, EEF1G,
POLR1G, RPS24, RPL18P4, SF3B3, RPL18, JUP, TSR1, CHTOP, PRPF4, BAZ1B, VIRMA, EBNA1BP2, ALDOA, ARID2, HNRNPA3, HSPA8, HSPA6, HNRNPR, ZC3H13, RPL23A, C12orf43, SMARCC2, TBL3, NAT10, DLAT,
SNRNP40, UBTF, RASGRF1, RPLP2, EIF4A3, CUL5, GTF2H1, PFKP, XRCC6, GTF2H3, PSMA7, SERBP1, ALYREF, CPSF1, RPS2, KPNB1, EXOSC2, HNRNPA2B1, RPL35, ZMYND8, MYBBP1A, DDB1, CHD4, MTA2, H1-3,
PLA2G4A, RAVER1, ARHGEF18, FASN, HSPD1, HNRNPM, FUBP1, CSNK1A1L, MTREX, TOP2A, BPTF, NUMA1, DMAP1, ABCF1, EIF3L, DDX5, POLR2E, DDX17, RPL31, RPL5, MSH2, NOP58, CSNK2B, TUBB3, AHNAK,
DKC1, WDR82, LUC7L3, CETN2, SRPK1, MRGBP, GTF3C1, RFC1, RPLP0, EZR, HMGA1, PELO, FIP1L1, ZNF106, PWP2, IQGAP1, MDC1, POLR1E, RUVBL2, TPR, EXOSC1, PSMD14, HP1BP3, GTF3C4, TUBA3E,
RPL3, RPL11, RPL8, TARDBP, EIF2S3, YBX1, EIF5B, RBM25, RBM39, RBBP4, SYMPK, HNRNPK, MIDEAS, WDR33, PABPC1, WDR36, PCBP1, HNRNPU, WDR5, TUBA4A, WDR3, PSMC1, MRE11, RBM23, RPS8,
THOC6, GTF2I, RFC5, RPL13A, NACA, CSNK2A2, CBX3, SP1, MSN, HNRNPD, PRKDC, RPL24, POLR1F, ACTC1, DDX3Y, AFG2A, TRA2B, TUBB2A, EXOSC4, PNO1, COPZ1, RSBN1, CCT3, TAF4, CDC5L,
POLR1B, GAPDH, HNRNPA1, PTBP1, SF3B2, DYNC1H1, RPL21, HSP90AB1, RANGAP1, EXOSC7, PLRG1, RIF1, EIF2S1, PFN1, RPL28, SFPQ, MAGED2, RPL22, NOLC1, CSNK2A1, CDC16, MATR3, KNOP1, WDR17, DNTTIP1,
PRPF31, POLR1A, MKI67, IFI16, SPTAN1, RPLP1, RPS3, BRAP, PHF8, UTP4, U2AF2, DDX50, DSG1, GPATCH4, RANBP2, HCFC1, XRCC5, RPS3A, UBA1, WDHD1, DNM2, RPS17, PSIP1, RPL7, MVP,
RPL27, HNRNPL, NOP2, NOP56, SF3B1, RPL6, LRP3, CSTA, ORC1, TRRAP, PCBP2, CDC23, H1-10, RPS4Y1, RPS4X, SNRPA, ALX1, EXOSC6, RPS25, NUCLEOLIN, HDAC2, HSPA2, DYNC1I2, TCP1, SNRNP200,
ZFC3H1, ILF3, HSPA5, TOP1, ZC3H18, EXOSC3, COIL, HSPB1, DCD, CLIP2, PKM, KPNA2, ACTB, DDX21, RPL4, INPPL1, RBM15, POLR1C, ZMYM3, DDX52, LDHB, AGAP3, LYAR, RPL10A, HNRNPAB,
H2AC7, SRP14, RPS20, EPRS1, POLR2H, SART1, RPS6, EXOSC10, NHP2, DEK, H2BC10, RPL17P39, CCT8, PRRC2C, DNAH5, SYNCRIP, EP400, SNRPB2, RPS15, TCOF1, PGAM2, NPM1, TUBB4B, EFTUD2, PRDX1,
AIMP2, HSP90AA1, UTP15, HEATR1, LYZ, PRPF40A, PRRC2A, TUBB, TOP2B, TP53BP1, WTAP, PUF60, EEF1A2, DNAJC9, SMARCA2, EEF1A1, ACTL6A, PINX1, SCAF4, RPL7A, RPS13, RPL12, DDX56, GAPVD1, SPTBN1
